# GOBP_FAT_CELL_PROLIFERATION

Organism: Homo sapiens
Source: MSigDB 2026.2.Hs, GO biological process

fat cell proliferation

Members (17):
- SQSTM1 (sequestosome 1)
- IL6R (interleukin 6 receptor)
- E2F3 (E2F transcription factor 3)
- VSTM2A (V-set and transmembrane domain containing 2A)
- IL6 (interleukin 6)
- TFDP1 (transcription factor Dp-1)
- CEBPA (CCAAT enhancer binding protein alpha)
- DIO3 (iodothyronine deiodinase 3)
- E2F1 (E2F transcription factor 1)
- FTO (FTO alpha-ketoglutarate dependent dioxygenase)
- PID1 (phosphotyrosine interaction domain containing 1)
- SLC2A4 (solute carrier family 2 member 4)
- OVOL2 (ovo like zinc finger 2)
- FABP4 (fatty acid binding protein 4)
- TREM2 (triggering receptor expressed on myeloid cells 2)
- PER2 (period circadian regulator 2)
- IL6ST (interleukin 6 cytokine family signal transducer)

Exact source: GO:0070341
